intracellular sodium ion homeostasis
Macaca mulatta, Gene Ontology annotations

A homeostatic process involved in the maintenance of a steady state level of sodium ions within a cell.

Identifier: GO:0006883
Synonyms: cellular sodium ion homeostasis
Parent terms: is a intracellular monoatomic cation homeostasis; is a sodium ion homeostasis
Aspect: biological process
Evidence codes: IBA biological aspect of ancestor; IEA electronic annotation

Genes annotated directly (4):
- ATP1B3 (ATPase Na+/K+ transporting subunit beta 3): involved in, IBA; IEA
- ATP1A1 (ATPase Na+/K+ transporting subunit alpha 1): involved in, IEA; IBA
- ATP1B2 (ATPase Na+/K+ transporting subunit beta 2): involved in, IBA; IEA
- ATP1B1 (ATPase Na+/K+ transporting subunit beta 1): involved in, IBA; IEA

Genes annotated directly: involved in, IBA (4):
- ATP4A (ATPase H+/K+ transporting subunit alpha)
- ATP4B (ATPase H+/K+ transporting subunit beta)
- ATP12A (ATPase H+/K+ transporting non-gastric alpha2 subunit)
- ATP1A4 (ATPase Na+/K+ transporting subunit alpha 4)

Genes annotated directly: involved in, IEA (9):
ATP1A3, CHP1, SCNN1A, SCNN1B, SCNN1D, SCNN1G, SLC8A1, SLC9A1, SLC9A3
